Compound: PD232116
Species: Homo sapiens
Database: Probes & Drugs

Targets (4):
- HPGD (15-hydroxyprostaglandin dehydrogenase): biochemical pActivity 4.6
- KCNH2 (potassium voltage-gated channel subfamily H member 2): biochemical pActivity 5.88
- KMT2A (lysine methyltransferase 2A): biochemical pActivity 4.4
- NPSR1 (neuropeptide S receptor 1): biochemical pActivity 5.1
